# positive regulation of pulmonary blood vessel remodeling (GO:1905111)

Organism: Homo sapiens
Source: miEAA, GO Annotations indirect mature

microRNAs (1):
- hsa-miR-335-5p
